Organism: Homo sapiens
Source: TransmiR v3, ChIP-seq

Level 1: binding at a predicted promoter (293):
hsa-let-7a-3, hsa-let-7b, hsa-let-7e, hsa-mir-101-1, hsa-mir-10392, hsa-mir-10394, hsa-mir-10395, hsa-mir-10396a, hsa-mir-10397, hsa-mir-10398, hsa-mir-10399, hsa-mir-10400, hsa-mir-10401, hsa-mir-10522, hsa-mir-10523, hsa-mir-10525, hsa-mir-11401, hsa-mir-1184-1, hsa-mir-1184-2, hsa-mir-1184-3, hsa-mir-1185-1, hsa-mir-1185-2, hsa-mir-1199, hsa-mir-1200, hsa-mir-1205,
hsa-mir-1206, hsa-mir-1207, hsa-mir-1208, hsa-mir-12115, hsa-mir-12117, hsa-mir-12118, hsa-mir-12119, hsa-mir-12121, hsa-mir-12122, hsa-mir-12124, hsa-mir-12127, hsa-mir-12128, hsa-mir-12130, hsa-mir-12132, hsa-mir-12133, hsa-mir-12136, hsa-mir-1225, hsa-mir-1228, hsa-mir-1231, hsa-mir-1233-1, hsa-mir-1234, hsa-mir-1243, hsa-mir-1249, hsa-mir-125a, hsa-mir-1268b,
hsa-mir-1272, hsa-mir-128-2, hsa-mir-1284, hsa-mir-1285-2, hsa-mir-1301, hsa-mir-1302-10, hsa-mir-1302-2, hsa-mir-1302-3, hsa-mir-1302-7, hsa-mir-1305, hsa-mir-132, hsa-mir-139, hsa-mir-144, hsa-mir-1470, hsa-mir-153-1, hsa-mir-153-2, hsa-mir-1538, hsa-mir-181a-2, hsa-mir-181b-2, hsa-mir-181c, hsa-mir-181d, hsa-mir-1843, hsa-mir-192, hsa-mir-194-2, hsa-mir-197,
hsa-mir-1976, hsa-mir-200a, hsa-mir-200b, hsa-mir-21, hsa-mir-2117, hsa-mir-212, hsa-mir-219a-1, hsa-mir-2355, hsa-mir-23a, hsa-mir-23b, hsa-mir-24-1, hsa-mir-24-2, hsa-mir-27a, hsa-mir-27b, hsa-mir-3134, hsa-mir-3143, hsa-mir-3145, hsa-mir-3148, hsa-mir-3150b, hsa-mir-3159, hsa-mir-3180-1, hsa-mir-3180-2, hsa-mir-3180-3, hsa-mir-3180-4, hsa-mir-3180-5,
hsa-mir-3183, hsa-mir-3188, hsa-mir-3190, hsa-mir-3193, hsa-mir-3196, hsa-mir-3197, hsa-mir-3200, hsa-mir-3202-1, hsa-mir-326, hsa-mir-330, hsa-mir-33b, hsa-mir-3619, hsa-mir-3622b, hsa-mir-3648-1, hsa-mir-3648-2, hsa-mir-3649, hsa-mir-3650, hsa-mir-3661, hsa-mir-3664, hsa-mir-3671, hsa-mir-3678, hsa-mir-3679, hsa-mir-3680-2, hsa-mir-371b, hsa-mir-378h,
hsa-mir-381, hsa-mir-3908, hsa-mir-3919, hsa-mir-3921, hsa-mir-3926-1, hsa-mir-3940, hsa-mir-422a, hsa-mir-4256, hsa-mir-4258, hsa-mir-4260, hsa-mir-4279, hsa-mir-429, hsa-mir-4293, hsa-mir-4298, hsa-mir-4304, hsa-mir-4310, hsa-mir-4317, hsa-mir-4420, hsa-mir-4437, hsa-mir-4442, hsa-mir-4477a, hsa-mir-4479, hsa-mir-4486, hsa-mir-4492, hsa-mir-4503,
hsa-mir-4513, hsa-mir-4515, hsa-mir-4516, hsa-mir-451a, hsa-mir-4522, hsa-mir-4530, hsa-mir-455, hsa-mir-4638, hsa-mir-4660, hsa-mir-4665, hsa-mir-4674, hsa-mir-4678, hsa-mir-4680, hsa-mir-4683, hsa-mir-4690, hsa-mir-4691, hsa-mir-4696, hsa-mir-4703, hsa-mir-4706, hsa-mir-4712, hsa-mir-4718, hsa-mir-4726, hsa-mir-4728, hsa-mir-4732, hsa-mir-4733,
hsa-mir-4734, hsa-mir-4746, hsa-mir-4747, hsa-mir-4751, hsa-mir-4753, hsa-mir-4754, hsa-mir-4757, hsa-mir-4758, hsa-mir-4761, hsa-mir-4763, hsa-mir-4773-2, hsa-mir-4785, hsa-mir-4793, hsa-mir-4794, hsa-mir-4796, hsa-mir-4800, hsa-mir-4802, hsa-mir-487b, hsa-mir-5002, hsa-mir-5004, hsa-mir-5088, hsa-mir-5093, hsa-mir-5187, hsa-mir-5188, hsa-mir-5191,
hsa-mir-539, hsa-mir-544a, hsa-mir-548b, hsa-mir-548f-3, hsa-mir-548h-2, hsa-mir-548v, hsa-mir-551a, hsa-mir-563, hsa-mir-564, hsa-mir-568, hsa-mir-5684, hsa-mir-5693, hsa-mir-5696, hsa-mir-5698, hsa-mir-570, hsa-mir-5703, hsa-mir-5704, hsa-mir-5707, hsa-mir-5787, hsa-mir-595, hsa-mir-604, hsa-mir-606, hsa-mir-6071, hsa-mir-608, hsa-mir-6080,
hsa-mir-6081, hsa-mir-6083, hsa-mir-6089-1, hsa-mir-6090, hsa-mir-6129, hsa-mir-6131, hsa-mir-617, hsa-mir-618, hsa-mir-629, hsa-mir-639, hsa-mir-6505, hsa-mir-6511a-2, hsa-mir-6529, hsa-mir-655, hsa-mir-659, hsa-mir-661, hsa-mir-6719, hsa-mir-6724-1, hsa-mir-6724-3, hsa-mir-6730, hsa-mir-6732, hsa-mir-6736, hsa-mir-6737, hsa-mir-6744, hsa-mir-6745,
hsa-mir-6757, hsa-mir-6759, hsa-mir-6761, hsa-mir-6764, hsa-mir-6770-2, hsa-mir-6772, hsa-mir-6773, hsa-mir-6777, hsa-mir-6782, hsa-mir-6796, hsa-mir-6842, hsa-mir-6859-2, hsa-mir-6860, hsa-mir-6872, hsa-mir-6880, hsa-mir-6883, hsa-mir-6886, hsa-mir-7-3, hsa-mir-7112, hsa-mir-7113, hsa-mir-718, hsa-mir-759, hsa-mir-760, hsa-mir-7845, hsa-mir-7847,
hsa-mir-7850, hsa-mir-7973-1, hsa-mir-7973-2, hsa-mir-8075, hsa-mir-8076, hsa-mir-8077, hsa-mir-8078, hsa-mir-8082, hsa-mir-8085, hsa-mir-885, hsa-mir-889, hsa-mir-922, hsa-mir-938, hsa-mir-9851, hsa-mir-9898, hsa-mir-9903, hsa-mir-9986, hsa-mir-99b

Level 2: binding at a promoter supported by high-throughput data (496):
hsa-mir-4687, hsa-mir-4438, hsa-mir-5006, hsa-mir-548al, hsa-mir-4296, hsa-mir-3191, hsa-mir-301b, hsa-mir-3656, hsa-mir-943, hsa-mir-6746, hsa-mir-3189, hsa-mir-34a, hsa-mir-591, hsa-mir-4646, hsa-mir-6807, hsa-mir-4480, hsa-mir-3917, hsa-mir-3153, hsa-mir-5089, hsa-mir-183, hsa-mir-3179-1, hsa-mir-744, hsa-mir-941-5, hsa-mir-4658, hsa-mir-4651,
hsa-mir-765, hsa-mir-1285-1, hsa-mir-3176, hsa-mir-6070, hsa-mir-4263, hsa-mir-6822, hsa-mir-30c-1, hsa-mir-8064, hsa-mir-4721, hsa-mir-3121, hsa-mir-6824, hsa-mir-6802, hsa-mir-3138, hsa-mir-3155a, hsa-mir-6775, hsa-mir-4722, hsa-mir-548o-2, hsa-mir-6717, hsa-let-7f-1, hsa-mir-125b-2, hsa-mir-548a-3, hsa-mir-4744, hsa-mir-8055, hsa-mir-548s, hsa-mir-6879,
hsa-let-7g, hsa-mir-548ar, hsa-mir-6859-1, hsa-mir-623, hsa-mir-1291, hsa-mir-4727, hsa-mir-548k, hsa-mir-1302-5, hsa-mir-5706, hsa-mir-6826, hsa-mir-6893, hsa-mir-6767, hsa-mir-6511a-1, hsa-mir-3146, hsa-mir-933, hsa-mir-1302-4, hsa-mir-6125, hsa-mir-4644, hsa-mir-5096, hsa-mir-4730, hsa-mir-33a, hsa-mir-6892, hsa-mir-4775, hsa-mir-5584, hsa-mir-5690,
hsa-mir-7108, hsa-mir-6859-3, hsa-mir-3150a, hsa-mir-4422, hsa-mir-619, hsa-mir-548aw, hsa-mir-601, hsa-mir-4519, hsa-mir-6809, hsa-mir-658, hsa-mir-6853, hsa-mir-6864, hsa-mir-4647, hsa-mir-6084, hsa-mir-3942, hsa-mir-4470, hsa-mir-6832, hsa-mir-2278, hsa-mir-6514, hsa-mir-499a, hsa-mir-30d, hsa-mir-648, hsa-mir-4668, hsa-mir-149, hsa-mir-4440,
hsa-mir-4451, hsa-mir-7161, hsa-mir-135b, hsa-mir-6079, hsa-mir-6827, hsa-mir-1909, hsa-mir-375, hsa-mir-4685, hsa-mir-4655, hsa-mir-6512, hsa-mir-6075, hsa-mir-942, hsa-mir-18a, hsa-mir-548n, hsa-mir-3165, hsa-mir-6768, hsa-mir-941-2, hsa-mir-7110, hsa-mir-6780b, hsa-mir-887, hsa-mir-193b, hsa-mir-6861, hsa-mir-4435-2, hsa-mir-3653, hsa-mir-3128,
hsa-mir-4669, hsa-mir-4653, hsa-mir-6789, hsa-mir-3122, hsa-mir-193a, hsa-mir-7705, hsa-mir-4444-1, hsa-mir-6878, hsa-mir-548d-1, hsa-mir-4642, hsa-mir-6865, hsa-mir-1248, hsa-mir-7706, hsa-mir-6844, hsa-mir-937, hsa-mir-6509, hsa-mir-3192, hsa-mir-6776, hsa-mir-550a-1, hsa-mir-6508, hsa-mir-4504, hsa-mir-6504, hsa-mir-103a-2, hsa-mir-31, hsa-mir-1204,
hsa-mir-636, hsa-mir-3142, hsa-mir-25, hsa-mir-210, hsa-mir-4482, hsa-mir-3658, hsa-mir-6825, hsa-mir-4725, hsa-mir-4797, hsa-mir-6856, hsa-mir-640, hsa-mir-7974, hsa-mir-3609, hsa-mir-6770-1, hsa-mir-7976, hsa-mir-4654, hsa-mir-4999, hsa-mir-4756, hsa-mir-7-1, hsa-mir-6890, hsa-mir-17, hsa-let-7a-1, hsa-mir-7704, hsa-mir-590, hsa-mir-5702,
hsa-mir-632, hsa-mir-4467, hsa-mir-4681, hsa-mir-6854, hsa-mir-3605, hsa-mir-4764, hsa-mir-614, hsa-mir-6888, hsa-mir-1278, hsa-mir-5587, hsa-mir-5001, hsa-mir-2277, hsa-mir-4781, hsa-mir-1226, hsa-mir-1303, hsa-mir-3179-4, hsa-mir-4292, hsa-mir-3615, hsa-mir-5000, hsa-mir-1273c, hsa-mir-95, hsa-mir-378g, hsa-mir-580, hsa-mir-6748, hsa-mir-4657,
hsa-mir-579, hsa-mir-4672, hsa-mir-6877, hsa-mir-4784, hsa-mir-20a, hsa-mir-6771, hsa-mir-6874, hsa-mir-4786, hsa-mir-3973, hsa-mir-4741, hsa-mir-6726, hsa-mir-6869, hsa-mir-5047, hsa-mir-301a, hsa-mir-588, hsa-mir-1306, hsa-mir-3939, hsa-mir-28, hsa-mir-4745, hsa-mir-151a, hsa-mir-3941, hsa-mir-589, hsa-mir-4449, hsa-mir-6778, hsa-mir-762,
hsa-mir-634, hsa-mir-544b, hsa-mir-3177, hsa-mir-6882, hsa-mir-4738, hsa-mir-365b, hsa-mir-4489, hsa-mir-652, hsa-mir-7114, hsa-mir-6803, hsa-mir-6849, hsa-mir-578, hsa-mir-3133, hsa-mir-196a-1, hsa-mir-4777, hsa-mir-6743, hsa-mir-5094, hsa-mir-6733, hsa-mir-4723, hsa-mir-6837, hsa-mir-6515, hsa-mir-556, hsa-mir-3130-2, hsa-mir-4511, hsa-mir-6735,
hsa-mir-548aq, hsa-mir-1287, hsa-mir-6858, hsa-mir-1539, hsa-mir-4441, hsa-mir-940, hsa-mir-6870, hsa-mir-6866, hsa-mir-6758, hsa-mir-616, hsa-mir-6728, hsa-mir-7703, hsa-mir-2116, hsa-mir-6862-1, hsa-mir-6740, hsa-mir-454, hsa-mir-4762, hsa-mir-218-1, hsa-mir-6838, hsa-mir-1244-1, hsa-mir-6750, hsa-mir-6840, hsa-mir-939, hsa-mir-5194, hsa-mir-4525,
hsa-mir-3618, hsa-mir-6770-3, hsa-mir-3662, hsa-mir-340, hsa-mir-3127, hsa-mir-6734, hsa-mir-4315-2, hsa-mir-4633, hsa-mir-191, hsa-mir-1915, hsa-mir-3116-1, hsa-mir-582, hsa-mir-4637, hsa-mir-6786, hsa-mir-6751, hsa-mir-621, hsa-mir-6754, hsa-mir-600, hsa-mir-3680-1, hsa-mir-761, hsa-mir-6753, hsa-mir-5697, hsa-mir-6862-2, hsa-mir-581, hsa-mir-4774,
hsa-mir-877, hsa-mir-1914, hsa-mir-30b, hsa-mir-6749, hsa-mir-6810, hsa-mir-6739, hsa-mir-555, hsa-mir-365a, hsa-mir-5582, hsa-mir-6729, hsa-mir-4512, hsa-mir-3140, hsa-mir-558, hsa-mir-7150, hsa-mir-620, hsa-mir-3614, hsa-mir-711, hsa-mir-339, hsa-mir-567, hsa-let-7c, hsa-mir-1908, hsa-mir-6779, hsa-mir-107, hsa-mir-562, hsa-mir-574,
hsa-mir-6814, hsa-mir-4663, hsa-mir-185, hsa-mir-641, hsa-mir-6506, hsa-mir-548at, hsa-mir-2467, hsa-mir-6850, hsa-mir-3960, hsa-mir-6848, hsa-mir-625, hsa-mir-96, hsa-mir-576, hsa-mir-6806, hsa-mir-4641, hsa-mir-4459, hsa-mir-320a, hsa-mir-6516, hsa-mir-99a, hsa-mir-941-4, hsa-mir-19b-1, hsa-mir-6755, hsa-mir-6821, hsa-mir-630, hsa-mir-3137,
hsa-mir-1292, hsa-mir-6836, hsa-mir-5699, hsa-mir-6513, hsa-mir-378d-2, hsa-mir-4688, hsa-mir-5090, hsa-mir-486-1, hsa-mir-6780a, hsa-mir-607, hsa-mir-3978, hsa-mir-146a, hsa-mir-4779, hsa-mir-1180, hsa-mir-4673, hsa-mir-4523, hsa-mir-26a-2, hsa-mir-6787, hsa-mir-6766, hsa-mir-3139, hsa-mir-6769a, hsa-mir-548ac, hsa-mir-5581, hsa-mir-6871, hsa-mir-1296,
hsa-mir-140, hsa-mir-4469, hsa-mir-1253, hsa-mir-1322, hsa-mir-30e, hsa-mir-3160-1, hsa-mir-3944, hsa-mir-3132, hsa-mir-3163, hsa-mir-941-1, hsa-mir-4804, hsa-mir-1289-1, hsa-mir-4434, hsa-mir-3654, hsa-mir-3916, hsa-mir-6783, hsa-mir-1304, hsa-mir-664a, hsa-mir-4720, hsa-mir-4639, hsa-mir-644a, hsa-mir-155, hsa-mir-3651, hsa-mir-586, hsa-mir-3161,
hsa-mir-2909, hsa-mir-3157, hsa-mir-4485, hsa-mir-5091, hsa-mir-6511b-1, hsa-mir-3691, hsa-mir-3655, hsa-mir-6868, hsa-mir-491, hsa-mir-624, hsa-mir-4448, hsa-mir-26b, hsa-mir-6831, hsa-mir-6804, hsa-let-7i, hsa-mir-1256, hsa-mir-6816, hsa-mir-1237, hsa-mir-3064, hsa-mir-196b, hsa-mir-106b, hsa-mir-6852, hsa-mir-3181, hsa-mir-6830, hsa-mir-3912,
hsa-mir-6797, hsa-mir-3115, hsa-mir-324, hsa-mir-550a-2, hsa-mir-4453, hsa-mir-1238, hsa-mir-93, hsa-mir-6813, hsa-mir-3611, hsa-mir-4782, hsa-mir-130b, hsa-mir-554, hsa-mir-2861, hsa-mir-1343, hsa-mir-3692, hsa-mir-1183, hsa-mir-1281, hsa-mir-550a-3, hsa-mir-5009, hsa-mir-3909, hsa-mir-6741, hsa-mir-138-1, hsa-mir-6855, hsa-mir-3684, hsa-mir-6132,
hsa-mir-6847, hsa-mir-103a-1, hsa-mir-6511b-2, hsa-mir-101-2, hsa-mir-1236, hsa-mir-647, hsa-mir-3199-2, hsa-mir-4648, hsa-mir-4506, hsa-mir-1227, hsa-mir-4257, hsa-mir-628, hsa-mir-7111, hsa-mir-425, hsa-mir-4664, hsa-mir-4659a, hsa-mir-6845, hsa-mir-345, hsa-mir-182, hsa-mir-6846, hsa-mir-6818, hsa-mir-941-3, hsa-mir-3610, hsa-mir-19a, hsa-mir-92a-1,
hsa-mir-4636, hsa-mir-7107, hsa-mir-4498, hsa-mir-1825, hsa-mir-4755, hsa-mir-8072, hsa-mir-577, hsa-mir-1181, hsa-mir-7854, hsa-mir-5585, hsa-mir-612, hsa-mir-484, hsa-mir-6781, hsa-mir-5010, hsa-mir-4707, hsa-mir-3677, hsa-mir-1294, hsa-mir-593, hsa-mir-7109, hsa-mir-6881, hsa-let-7d

Transcription factor: SMAD4 (SMAD family member 4)
